Organism: Candida parapsilosis CDC317
Source: Gene Ontology annotations
Aspect: molecular function
Evidence codes: ISM sequence model

Genes annotated directly (4):
- tF(GAA)1: enables, ISM PMID:9023104
- tF(GAA)2: enables, ISM PMID:9023104
- tF(GAA)3: enables, ISM PMID:9023104
- tF(GAA)4mt: enables, ISM PMID:9023104

GO term: UUC codon-amino acid adaptor activity
A triplet codon-amino acid adaptor activity that recognizes a UUC codon.
Identifier: GO:0033402
Synonyms: TTC codon-amino acid adaptor activity
Parent terms: is a triplet codon-amino acid adaptor activity
